Organism: Danio rerio
Source: Gene Ontology annotations
Aspect: biological process
Evidence codes: ISS sequence or structural similarity

Genes annotated directly (1):
- phf14 (PHD finger protein 14): involved in, ISS

GO term: negative regulation of mesenchymal cell proliferation involved in lung development
Any process that stops, prevents or reduces the frequency, rate or extent of mesenchymal cell proliferation involved in lung development.
Identifier: GO:2000791
Parent terms: is a negative regulation of developmental process; is a negative regulation of multicellular organismal process; is a negative regulation of mesenchymal cell proliferation
Regulates: negatively regulates mesenchymal cell proliferation involved in lung development
